Organism: Rattus norvegicus
Source: Gene Ontology annotations
Aspect: molecular function
Evidence codes: ISO sequence orthology

Genes annotated directly (1):
- Trmt2a (tRNA methyltransferase 2A): enables, ISO

Further genes annotated to more specific terms (6):
Coq5, Nop2, Nsun2, Nsun4, Nsun5, Nsun6

GO term: C-methyltransferase activity
Catalysis of the transfer of a methyl group to the carbon atom of an acceptor molecule.
Identifier: GO:0008169
Parent terms: is a methyltransferase activity
Child terms with annotated genes: 2-methoxy-6-polyprenyl-1,4-benzoquinol methyltransferase activity (1); rRNA (cytosine-C5-)-methyltransferase activity (5)
